Transcription factor: ZNF805 (zinc finger protein 805)
Species: Homo sapiens
Database: ChEA3 tissue library, pancreas
Content: genes co-expressed with the factor in samples of this tissue

Co-expressed genes (300):
ZNF484, RGPD8, CCSER1, DYRK1A, PTPN4, FNIP1, SDE2, ZNF678, MIER3, HECTD1, ZYG11B, RP11-255H23.2, OTULIN, WDR17, ZFAND4, ICE1, SPATA31G1, AGTPBP1, ZNF737, SETX, STPG2, NBAS, ZNF568, ARHGAP5, ZNF543,
ZNF624, ZNF91, KLHL28, PRDM5, METTL25, ZNF525, ZNF43, NCOA2, TMEM232, ZNF625, RALGAPA1, ZNF92, KATNAL1, ZNF799, USP37, ZNF776, HAPSTR1, ATRNL1, ZNF638, FBXL3, BACH1, DMGDH, ELF2, ZNF208, RMND5A,
ZNF595, EML5, RNF139, ZNF430, NAA30, VCPIP1, MIB1, ZNF107, ZNF708, RNF19A, MRO, CYLD, ZNF451, LIN7C, PTEN, FBXW7, THUMPD1, RP11-484L7.1, SGTB, ZDHHC17, NIFKP6, RP11-430C7.2, TAS1R1, ZNF676, RP11-557J10.3,
DMXL1, RP11-62E14.2, RP11-432N13.2, RBM15, CSNK1G3, ZNF429, ZBTB10, RAB21, HBS1L, RP11-117N2.2, DDX6, ZSCAN29, RPL29P33, DTWD2, POMK, MARCHF7, ZNF721, H4C5, OR8B7P, ZNF460, ZNF100, SMG1P3, TRDMT1, PDE7B, AC007318.5,
PARG, ZNF483, RO60, SNX27, RLIM, PDIK1L, BIRC6, OPA1, TSPYL1, RP5-1021I20.4, ZFY, MCTP2, MSTN, PIK3C2A, MCM9, AL109923.1, ZNF570, EFCAB10, PIKFYVE, ZZZ3, ZNF728, CRYBG3, TEKT3, CHD9, ZNF355P,
GDAP2, ADH5P3, ZNF493, RAB33B, RAPGEF6, ZNF727, EXOC8, ATP1B1P1, CCNT1, AVL9, POM121L14P, SLC47A2, ZNF141, EMILIN3, AC092835.2, TRMO, RP11-160A9.3, SLAIN1, DSCR8, RBSN, SLC10A1, EEF1A1P5, ACTG1P19, ZNF845, PALS2,
RC3H1, RP11-680E19.1, RP11-340I6.5, ACAP2, RASGEF1B, ZNF227, KLHL11, HIGD1AP14, ZNF461, CEP44, MAN1A2, GPR137C, ANKRD36BP2, PDE4D, ZNF329, TUBGCP5, DPY19L2P2, HSP90B3P, RP11-484L7.2, GPATCH11, ANGEL2, SBNO1, TMEM14EP, DICER1, AC078899.3,
ZBED6, SENP5, SLC9C1, DBF4P1, LCORL, ST13P18, CYP11A1, TULP4, ZNF729, RGPD4, RP11-641A6.5, AF254982.2, CCDC148, CTAGE14P, LRRC37A15P, ERVFRD-1, UBE2CP1, ZDBF2, MTND4P26, CTD-2116N17.1, ADAM7, METTL15, MGA, COPS4, RP11-225N10.3,
RIMBP3C, TBC1D19, PTAR1, CCNT2, ZNF732, MPHOSPH9, SYNJ2BP-COX16, LINS1, NAV3, NSD1, RNF217, CTB-50E14.5, RGSL1, ST13P16, KIAA1586, CTD-3018O17.6, MTMR9, CEP85L, SYNE1, ZFRP1, RP11-136C24.3, SAMD8, GRPEL2, RP11-345I18.4, ST13P4,
HSPA13, SHLD2, RP3-399J4.1, YOD1, GRAMD4P7, CCDC7, AFG1L, ZRANB1, ZNF98, EGFEM1P, BNIP3P25, RPL23AP50, PEX1, EFL1P1, BEND3P2, RANBP6, CCSAP, C10orf71, BRWD1, DYM, RP11-47G4.1, FKBP4P6, CTB-88F18.2, ACSM6, ST13P5,
GLUD2, CDC5L, PPP4R2, ZNF407, MAGEA13P, AC092881.1, YBX1P3, HMGB3P14, RP11-1070B7.3, RP11-111A24.1, NUS1P1, CHIC1, RP11-561N12.2, XXYAC-YR12DB5.1, KIAA0825, SRFBP1, CTD-2272G21.2, RP4-814D15.1, ADGRV1, CHMP1AP1, RP4-814D15.2, RP6-22P16.1, RP1-319M7.2, ZNF304, KAT14,
SMU1, FAM220BP, NIFKP2, MTRNR2L4, KCNIP4, ELK2BP, HLA-DQB3, RP5-837M10.1, AP1AR, TMEM33, METTL15P3, CPEB4, ASTE1, ASAH2, UBE3A, SLC25A6P3, GPATCH11P1, ZNF876P, TARM1, FCF1P5, HMGN2P28, C6orf163, RP11-317B3.2, AP4E1, RP11-325E14.2
